Set: ECM-receptor interaction
Species: Danio rerio
Database: FishEnrichr library KEGG 2019
Set type: genes taking part in a curated pathway

Genes (79):
agrn, cd36, cd44b, chad, col1a1a, col1a1b, col1a2, col2a1a, col2a1b, col4a1, col4a2, col4a5, col4a6, col6a1, col6a2, col6a3, col6a4a, col9a1a, col9a1b, col9a2, col9a3, comp, dag1, fn1a, gp1bb,
gp9, hmmr, hspg2, itga1, itga10, itga11a, itga2.2, itga2b, itga3a, itga3b, itga4, itga5, itga6a, itga6b, itga7, itga8, itga9, itgav, itgb1a, itgb1b, itgb1b.2, itgb3b, itgb4, itgb5, itgb6,
itgb8, lama1, lama2, lama4, lama5, lamb1a, lamb2, lamb4, lamc1, lamc3, reln, sdc4, si:ch211-241e1.3, sv2, sv2a, sv2bb, sv2ca, thbs1b, thbs2a, thbs3a, thbs4a, thbs4b, tnca, tncb, tnn,
tnr, vtna, vtnb, vwf
